Organism: Homo sapiens
Source: Harmonizome dataset HMDB Metabolites of Enzymes
Set type: metabolite
Association: protein-metabolite associations by manual literature curation
Measurement: association by literature curation

Genes (34):
- APOA1 (apolipoprotein A1)
- APOA4 (apolipoprotein A4)
- APOA5 (apolipoprotein A5)
- APOB (apolipoprotein B)
- APOC3 (apolipoprotein C3)
- APOE (apolipoprotein E)
- CD36 (CD36 molecule (CD36 blood group))
- CEL (carboxyl ester lipase)
- CES1 (carboxylesterase 1)
- CETP (cholesteryl ester transfer protein)
- CPT1A (carnitine palmitoyltransferase 1A)
- CPT1B (carnitine palmitoyltransferase 1B)
- CPT2 (carnitine palmitoyltransferase 2)
- DGAT1 (diacylglycerol O-acyltransferase 1)
- DGAT2 (diacylglycerol O-acyltransferase 2)
- LIPA (lipase A, lysosomal acid type)
- LIPC (lipase C, hepatic type)
- LIPE (lipase E, hormone sensitive type)
- LIPF (lipase F, gastric type)
- LIPG (lipase G, endothelial type)
- LPL (lipoprotein lipase)
- MGLL (monoglyceride lipase)
- MOGAT1 (monoacylglycerol O-acyltransferase 1)
- MOGAT2 (monoacylglycerol O-acyltransferase 2)
- MOGAT3 (monoacylglycerol O-acyltransferase 3)
- MTTP (microsomal triglyceride transfer protein)
- P4HB (prolyl 4-hydroxylase subunit beta)
- PLB1 (phospholipase B1)
- PNLIP (pancreatic lipase)
- PNLIPRP1 (pancreatic lipase related protein 1)
- PNLIPRP2 (pancreatic lipase related protein 2 (gene/pseudogene))
- PNPLA3 (patatin like domain 3, 1-acylglycerol-3-phosphate O-acyltransferase)
- PNPLA4 (patatin like domain 4, phospholipase and triacylglycerol lipase)
- SLC27A1 (solute carrier family 27 member 1)

Set: TG(18:1(11Z)/20:1(11Z)/22:1(13Z))
Link: http://www.hmdb.ca/metabolites/HMDB49307
